# 22142236

Organism: Homo sapiens
Source: miEAA, miRBase Pubmed precursor

microRNAs (5):
hsa-mir-6086, hsa-mir-6088, hsa-mir-6089-1, hsa-mir-6089-2, hsa-mir-6090
